Organism: Drosophila melanogaster
Source: FlyEnrichr library GO Biological Process GeneRIF
Set type: genes linked to the term through PubMed papers that mention both

Genes (21):
- aPKC (atypical protein kinase C)
- Atg6 (Autophagy-related 6)
- BicD (Bicaudal D)
- Chc (Clathrin heavy chain)
- cno (canoe)
- dsh (dishevelled)
- fw (furrowed)
- grk (gurken)
- l(2)gl (lethal (2) giant larvae)
- mid (midline)
- Nek2 (Nek2)
- Pdp1 (PAR-domain protein 1)
- Pi3K59F (Phosphatidylinositol 3-kinase 59F)
- Pkn (Protein kinase N)
- Rap1 (Rap1 GTPase)
- Rok (Rho kinase)
- Septin2 (Septin 2)
- Septin5 (Septin 5)
- Uvrag (UV-resistance associated gene)
- Vang (Van Gogh)
- vas (vasa)

Gene list: regulation of establishment of cell polarity (GO:2000114)
